Organism: Homo sapiens
Source: Enrichr library Pfam InterPro Domains
Set type: genes whose proteins contain a domain or belong to a family
Resource: ftp://ftp.ebi.ac.uk/pub/databases/interpro/

Genes (24):
- CBX5 (chromobox 5)
- CHD7 (chromodomain helicase DNA binding protein 7)
- LOC653972
- MPHOSPH8 (M-phase phosphoprotein 8)
- CHD8 (chromodomain helicase DNA binding protein 8)
- CHD5 (chromodomain helicase DNA binding protein 5)
- CDYL (chromodomain Y like)
- CHD1 (chromodomain helicase DNA binding protein 1)
- CBX7 (chromobox 7)
- CDY1 (chromodomain Y-linked 1)
- CBX4 (chromobox 4)
- CHD6 (chromodomain helicase DNA binding protein 6)
- CBX1 (chromobox 1)
- CHD9 (chromodomain helicase DNA binding protein 9)
- CBX6 (chromobox 6)
- SUV39H1 (SUV39H1 histone lysine methyltransferase)
- IPR000953
- SUV39H2 (SUV39H2 histone lysine methyltransferase)
- CDY2A (chromodomain Y-linked 2A)
- CHD2 (chromodomain helicase DNA binding protein 2)
- CBX8 (chromobox 8)
- CDYL2 (chromodomain Y like 2)
- CBX2 (chromobox 2)
- CHD3 (chromodomain helicase DNA binding protein 3)

Gene set: Chromo
